# ubiquitin-like ligase-substrate adaptor activity

Organism: Homo sapiens
Source: Harmonizome dataset GO Molecular Function Annotations 2025
Set type: molecular function
Association: gene-molecular function associations from curated gene annotations
Measurement: association by literature curation

Genes (119):
- AMBRA1 (autophagy and beclin 1 regulator 1)
- ANKRD9 (ankyrin repeat domain 9)
- APPBP2 (amyloid beta precursor protein binding protein 2)
- ARRDC1 (arrestin domain containing 1)
- ARRDC4 (arrestin domain containing 4)
- ASB1 (ankyrin repeat and SOCS box containing 1)
- ASB11 (ankyrin repeat and SOCS box containing 11)
- ASB9 (ankyrin repeat and SOCS box containing 9)
- AXIN1 (axin 1)
- BTRC (beta-transducin repeat containing E3 ubiquitin protein ligase)
- CCIN (calicin)
- CDC20 (cell division cycle 20)
- CDK5RAP3 (CDK5 regulatory subunit associated protein 3)
- DAW1 (dynein assembly factor with WD repeats 1)
- DCAF1 (DDB1 and CUL4 associated factor 1)
- DCAF12 (DDB1 and CUL4 associated factor 12)
- DCAF13 (DDB1 and CUL4 associated factor 13)
- DET1 (DET1 partner of COP1 E3 ubiquitin ligase)
- FBXL19 (F-box and leucine rich repeat protein 19)
- FBXL2 (F-box and leucine rich repeat protein 2)
- FBXL4 (F-box and leucine rich repeat protein 4)
- FBXO11 (F-box protein 11)
- FBXO3 (F-box protein 3)
- FBXO38 (F-box protein 38)
- FBXO4 (F-box protein 4)
- FBXO42 (F-box protein 42)
- FBXO45 (F-box protein 45)
- FBXO7 (F-box protein 7)
- FBXO9 (F-box protein 9)
- FBXW11 (F-box and WD repeat domain containing 11)
- FBXW7 (F-box and WD repeat domain containing 7)
- FBXW8 (F-box and WD repeat domain containing 8)
- FEM1B (fem-1 homolog B)
- FEM1C (fem-1 homolog C)
- FZR1 (fizzy and cell division cycle 20 related 1)
- GAN (gigaxonin)
- IVNS1ABP (influenza virus NS1A binding protein)
- KBTBD12 (kelch repeat and BTB domain containing 12)
- KBTBD2 (kelch repeat and BTB domain containing 2)
- KBTBD3 (kelch repeat and BTB domain containing 3)
- KBTBD6 (kelch repeat and BTB domain containing 6)
- KBTBD7 (kelch repeat and BTB domain containing 7)
- KBTBD8 (kelch repeat and BTB domain containing 8)
- KCTD17 (potassium channel tetramerization domain containing 17)
- KEAP1 (kelch like ECH associated protein 1)
- KLHDC1 (kelch domain containing 1)
- KLHDC10 (kelch domain containing 10)
- KLHDC2 (kelch domain containing 2)
- KLHDC3 (kelch domain containing 3)
- KLHL1 (kelch like family member 1)
- KLHL10 (kelch like family member 10)
- KLHL11 (kelch like family member 11)
- KLHL12 (kelch like family member 12)
- KLHL15 (kelch like family member 15)
- KLHL17 (kelch like family member 17)
- KLHL18 (kelch like family member 18)
- KLHL2 (kelch like family member 2)
- KLHL20 (kelch like family member 20)
- KLHL21 (kelch like family member 21)
- KLHL22 (kelch like family member 22)
- KLHL23 (kelch like family member 23)
- KLHL24 (kelch like family member 24)
- KLHL25 (kelch like family member 25)
- KLHL27 (kelch like family member 27)
- KLHL28 (kelch like family member 28)
- KLHL29 (kelch like family member 29)
- KLHL3 (kelch like family member 3)
- KLHL30 (kelch like family member 30)
- KLHL35 (kelch like family member 35)
- KLHL38 (kelch like family member 38)
- KLHL4 (kelch like family member 4)
- KLHL40 (kelch like family member 40)
- KLHL41 (kelch like family member 41)
- KLHL5 (kelch like family member 5)
- KLHL6 (kelch like family member 6)
- KLHL7 (kelch like family member 7)
- KLHL8 (kelch like family member 8)
- LRRC75A (leucine rich repeat containing 75A)
- OTULIN-DT (OTULIN divergent transcript)
- PAQR3 (progestin and adipoQ receptor family member 3)
- PCMTD1 (protein-L-isoaspartate (D-aspartate) O-methyltransferase domain containing 1)
- PDCD6 (programmed cell death 6)
- PEF1 (penta-EF-hand domain containing 1)
- PRAME (PRAME nuclear receptor transcriptional regulator)
- PRAMEF1 (PRAME family member 1)
- PRAMEF10 (PRAME family member 10)
- PRAMEF11 (PRAME family member 11)
- PRAMEF12 (PRAME family member 12)
- PRAMEF13 (PRAME family member 13)
- PRAMEF14 (PRAME family member 14)
- PRAMEF15 (PRAME family member 15)
- PRAMEF17 (PRAME family member 17)
- PRAMEF18 (PRAME family member 18)
- PRAMEF19 (PRAME family member 19)
- PRAMEF2 (PRAME family member 2)
- PRAMEF20 (PRAME family member 20)
- PRAMEF22 (PRAME family member 22)
- PRAMEF26 (PRAME family member 26)
- PRAMEF33 (PRAME family member 33)
- PRAMEF4 (PRAME family member 4)
- PRAMEF5 (PRAME family member 5)
- PRAMEF6 (PRAME family member 6)
- PRAMEF7 (PRAME family member 7)
- PRAMEF8 (PRAME family member 8)
- PRAMEF9 (PRAME family member 9)
- SH3BGRL (SH3 domain binding glutamate rich protein like)
- SKP1 (S-phase kinase associated protein 1)
- SMAD7 (SMAD family member 7)
- SOCS2 (suppressor of cytokine signaling 2)
- SOCS4 (suppressor of cytokine signaling 4)
- SPSB1 (splA/ryanodine receptor domain and SOCS box containing 1)
- SPSB2 (splA/ryanodine receptor domain and SOCS box containing 2)
- SPSB3 (splA/ryanodine receptor domain and SOCS box containing 3)
- SPSB4 (splA/ryanodine receptor domain and SOCS box containing 4)
- SUV39H2 (SUV39H2 histone lysine methyltransferase)
- TRPC4AP (transient receptor potential cation channel subfamily C member 4 associated protein)
- UXT (ubiquitously expressed prefoldin like chaperone)
- VHL (von Hippel-Lindau tumor suppressor)
- ZSWIM8 (zinc finger SWIM-type containing 8)

Link: http://amigo.geneontology.org/amigo/term/GO:1990756
